Phenotype: abnormal epidermis stratum spinosum morphology
Species: Mus musculus
Database: Mouse Genome Informatics, Mammalian Phenotype annotations of single-gene genotypes
Description: any structural anomaly of the layer of polyhedral cells in the epidermis; shrinkage and adhesion of these cells gives a spiny or prickly appearance
Identifier: MP:0001236
Synonyms: abnormal prickle cell layer morphology; abnormal spinous layer morphology; abnormal stratum spinosum morphology
Parent terms: is a abnormal epidermal layer morphology
Child terms with annotated genes: enlarged spinous cells (1); thin epidermis stratum spinosum (4); acantholysis (4); thick epidermis stratum spinosum (7); epidermis stratum spinosum hyperplasia (46); absent epidermis stratum spinosum (1)

Genes whose perturbation gives this phenotype (16):
- Aldh3a2 (aldehyde dehydrogenase family 3, subfamily A2): Aldh3a2<tm1b(EUCOMM)Wtsi>/Aldh3a2<tm1b(EUCOMM)Wtsi> PMID:27053112
- B4galt1 (UDP-Gal:betaGlcNAc beta 1,4- galactosyltransferase, polypeptide 1): B4galt1<tm1Yiw>/B4galt1<tm1Yiw> PMID:9155011
- Brca2 (breast cancer 2, early onset): Brca2<tm1Cbl>/Brca2<tm1Cbl> PMID:9398843
- Chuk (conserved helix-loop-helix ubiquitous kinase): Chuk<tm1Mka>/Chuk<tm1Mka> PMID:10195896; Chuk<tm1Aki>/Chuk<tm1Aki> PMID:10195895
- Dkc1 (dyskeratosis congenita 1, dyskerin): Dkc1<tm1Ppp>/Y PMID:12522253
- Dsc1 (desmocollin 1): Dsc1<tm1Dga>/Dsc1<tm1Dga> PMID:11714727
- Dsg3 (desmoglein 3): Dsg3<sqk>/Dsg3<sqk> PMID:25542773
- Gba1 (glucosylceramidase beta 1): Gba1<tm1.1Smoc>/Gba1<tm1.1Smoc> PMID:35711931
- Irf6 (interferon regulatory factor 6): Irf6<Gt(OST398253)Lex>/Irf6<Gt(OST398253)Lex> PMID:17041601
- Itgb4 (integrin beta 4): Itgb4<tm1Efu>/Itgb4<tm1Efu> PMID:8707838
- Jup (junction plakoglobin): Jup<tm1Kem>/Jup<tm1Kem> PMID:8954745
- Krt10 (keratin 10): Krt10<tm1Tmm>/Krt10<tm1Tmm> PMID:8603923; Krt10<tm1Tmm>/Krt10<+> PMID:8603923
- Krt9 (keratin 9): Krt9<tm1(KOMP)Vlcg>/Krt9<tm1(KOMP)Vlcg> PMID:23962810
- Sfn (stratifin): Sfn<Er>/Sfn<Er> PMID:6746880
- Slc27a4 (solute carrier family 27 (fatty acid transporter), member 4): Slc27a4<tm1Wsr>/Slc27a4<tm1Wsr> PMID:12821645; Slc27a4<tm1.1Wsr>/Slc27a4<tm1.1Wsr> PMID:12821645; Slc27a4<pskn>/Slc27a4<pskn> PMID:23226340
- Trp63 (transformation related protein 63): Trp63<tm2.2Elrf>/Trp63<tm2.2Elrf> PMID:24449888

Further genes annotated to more specific terms (51):
- Abhd5 (abhydrolase domain containing 5)
- Fgfr2 (fibroblast growth factor receptor 2)
- Spink5 (serine peptidase inhibitor, Kazal type 5)
- Ahr (aryl-hydrocarbon receptor)
- Nfkbia (nuclear factor of kappa light polypeptide gene enhancer in B cells inhibitor, alpha)
- Xpa (xeroderma pigmentosum, complementation group A)
- Tmem79 (transmembrane protein 79)
- Cdsn (corneodesmosin)
- Krt1 (keratin 1)
- Sgpp1 (sphingosine-1-phosphate phosphatase 1)
- Stat6 (signal transducer and activator of transcription 6)
- Noa (Naruto Otsuka atrichia)
- Gsdma3 (gasdermin A3)
- Ercc2 (excision repair cross-complementing rodent repair deficiency, complementation group 2)
- seb (seborrheic dermatitis)
- Ctsl (cathepsin L)
- Uros (uroporphyrinogen III synthase)
- Krt2 (keratin 2)
- Svep1 (sushi, von Willebrand factor type A, EGF and pentraxin domain containing 1)
- Il36rn (interleukin 36 receptor antagonist)
- Il22 (interleukin 22)
- exf (exfoliative)
- Dsg4 (desmoglein 4)
- Pkp3 (plakophilin 3)
- Pnpla1 (patatin-like phospholipase domain containing 1)
- Ercc3 (excision repair cross-complementing rodent repair deficiency, complementation group 3)
- Grhl3 (grainyhead like transcription factor 3)
- Igf1r (insulin-like growth factor I receptor)
- Itgb2 (integrin beta 2)
- Lbr (lamin B receptor)
- Tuft1 (tuftelin 1)
- Nfkbiz (nuclear factor of kappa light polypeptide gene enhancer in B cells inhibitor, zeta)
- Scd1 (stearoyl-Coenzyme A desaturase 1)
- Card14 (caspase recruitment domain family, member 14)
- Flg (filaggrin)
- Relb (Relb proto-oncogene, NFKB subunit)
- Abca12 (ATP-binding cassette, sub-family A member 12)
- Mpzl3 (myelin protein zero-like 3)
- St14 (suppression of tumorigenicity 14 (colon carcinoma))
- Cyp7a1 (cytochrome P450, family 7, subfamily a, polypeptide 1)
- Snap29 (synaptosomal-associated protein 29)
- Lamc2 (laminin, gamma 2)
- Cbs (cystathionine beta-synthase)
- Nin (ninein)
- Dsp (desmoplakin)
- Ttc7 (tetratricopeptide repeat domain 7)
- Pstpip2 (proline-serine-threonine phosphatase-interacting protein 2)
- Sharpin (SHANK-associated RH domain interacting protein)
- Hr (Hr, lysine demethylase and nuclear receptor corepressor)
- Mta2 (metastasis-associated gene family, member 2)
- Nipal4 (NIPA-like domain containing 4)
